Organism: Macaca mulatta
Source: Gene Ontology annotations
Aspect: biological process
Evidence codes: IBA biological aspect of ancestor; IEA electronic annotation

Genes annotated directly (2):
- MTMR8 (myotubularin related protein 8): involved in, IBA
- MTMR9 (myotubularin related protein 9): involved in, IBA

Genes annotated directly: involved in, IEA (15):
- BPNT1 (3'(2'), 5'-bisphosphate nucleotidase 1)
- BPNT2 (3'(2'), 5'-bisphosphate nucleotidase 2)
- IMPA1 (inositol monophosphatase 1)
- IMPA2 (inositol monophosphatase 2)
- INPP1 (inositol polyphosphate-1-phosphatase)
- INPP5A (inositol polyphosphate-5-phosphatase A)
- INPP5B (inositol polyphosphate-5-phosphatase B)
- INPP5D (inositol polyphosphate-5-phosphatase D)
- INPP5J (inositol polyphosphate-5-phosphatase J)
- INPP5K (inositol polyphosphate-5-phosphatase K)
- INPPL1 (inositol polyphosphate phosphatase like 1)
- OCRL (OCRL inositol polyphosphate-5-phosphatase)
- PTEN (phosphatase and tensin homolog)
- SYNJ1 (synaptojanin 1)
- SYNJ2 (synaptojanin 2)

Genes annotated directly: involved in, IEA; IBA (9):
INPP5E, MTMR2, PIP4P1, MTMR4, MTMR1, MTMR7, FIG4, MTMR6, MTMR3

Genes annotated directly: involved in, IBA; IEA (4):
- MTM1 (myotubularin 1)
- INPP5F (inositol polyphosphate-5-phosphatase F)
- SACM1L (SAC1 like phosphatidylinositide phosphatase)
- PIP4P2 (phosphatidylinositol-4,5-bisphosphate 4-phosphatase 2)

GO term: phosphatidylinositol dephosphorylation
The process of removing one or more phosphate groups from a phosphatidylinositol.
Identifier: GO:0046856
Synonyms: phosphoinositide dephosphorylation
Parent terms: is a phosphatidylinositol metabolic process; is a phospholipid dephosphorylation
